Organism: Saccharomyces cerevisiae S288C
Source: Alliance of Genome Resources disease annotations
Evidence codes: IEA electronic annotation; IMP mutant phenotype; ISS sequence or structural similarity

Associated genes (1):
- BRR2 (ATP-dependent RNA helicase BRR2): implicated, IMP PMID:27072132; ISS based on SNRNP200 (Hsa) PMID:27072132 | implicated via orthology, IEA based on SNRNP200 (Hsa), snrp-200 (Cel)

Disease: retinitis pigmentosa 33
A retinitis pigmentosa that has material basis in mutation in the SNRNP200 gene on chromosome 2q11.
Identifier: DOID:0110366
Synonyms: RP33; SNRNP200-RELATED CONDITION; SNRNP200-RELATED DISORDERS; SNRNP200-RELATED DOMINANT RETINOPATHY
Parent terms: is a autosomal dominant disease; is a retinitis pigmentosa
